Organism: Homo sapiens
Source: ChEA3 tissue library, prostate
Content: genes co-expressed with the factor in samples of this tissue

Co-expressed genes (300):
LUC7L3, JMJD7-PLA2G4B, SFSWAP, ZNF276, STAG3L2, SIN3B, TCHP, DDX51, EP400P1, LRRFIP1P1, USP36, KLHDC4, ARID4A, EGFL8, COG7, NSRP1, PABPN1, MAMDC4, ITFG2, ANKRD11, ING5, BRD4, AKAP17A, TCF25, ZBTB7A,
LUC7L, USP42, AKAP8, KMT2B, GOLGA6L9, AC141586.5, GOLGA6L5P, ERICH1, GPATCH1, MPHOSPH8, ZNF791, RAB11FIP3, FAM193A, BAIAP3, RUNDC1, PLEKHM1P1, CENATAC, DIS3L2, MATCAP1, DYNC2I1, BRD9, ARID4B, ZFPM1, TMEM120B, RBM25,
CWC25, SNRNP35, PLA2G4B, DNM2, ZNF785, SCAND2P, CLASRP, CIAO3, PRKRIP1, WDR59, CWF19L2, RP11-468E2.4, TEN1-CDK3, ARID3A, ORAI2, CHKB-CPT1B, BOD1L1, SPIRE2, PNN, LMBR1L, PNKP, RAD9A, RP11-231C14.4, GPATCH8, NEMF,
DMWD, DNMT3A, DNAJC17, MYO9B, MSH5, MAPK8IP3, ZNF500, ZC3H13, SMARCC2, TAF1C, SMG9, POMT2, ZNF526, ARFRP1, QTGAL, SUGP2, IFT122, RP11-12A20.7, CTC-479C5.12, RSRC2, PRMT7, THOC2, RILPL1, ANKHD1, AC009950.1,
LENG8, AC008686.1, ZNF7, POLR1G, DENND3, CES4A, GIGYF1, SYNGAP1, SLC2A11, RBBP6, NMT1, RP11-315D16.2, P2RY11, CRLF2, MT-ND6, TRMT2A, ZNF766, EMILIN3, LRP5L, PLA2G4C, BICRA, PPP1R12A, MAFF, DMPK, CEP89,
HMGB1P24, CSAD, CYTH2, RP4-583P15.15, FKRP, TNRC6C, PHYKPL, NOM1, SREK1, RP11-434D2.9, BRICD5, RP11-24B13.2, SHCBP1L, POLD4, ANKRD36B, TBC1D8, RPL32P3, CTD-2192J16.22, GABBR1, MYH3, CLCN7, RMND5B, SLA2, SPDYE7P, SUN3,
EME2, ZNF70, MTND4P30, MGC2752, ZNF414, MLXIP, ABCF1, SPDYE3, DND1, NISCH, ZFC3H1, PSMD10P2, PPP1R37, BPTF, DLG5, CCDC174, MRNIP, RRP1, RP11-10G12.2, RP11-692M12.5, FUZ, ZNF385C, AKAP8L, SRPK2P1, PTGDR2,
EP400, CEP250, RPL23AP57, RTEL1-TNFRSF6B, RPL5P9, TTLL2, RP11-130L8.3, PCNT, FAAP24, SH2D7, SLTM, MMP24, PKD1P6, TMEM145, RP11-290O12.1, SYMPK, MESD, PRICKLE4, ANKRD19P, AIPL1, RP4-785G19.2, NCOR2, NQO2, RP11-734E19.1, GP1BB,
RPL12P12, PDE4C, DPP6, SLC13A1, EEF2K, PLTP, ZRSR2, GDF11, EIF5B, FAM133DP, KDM5A, SHC1P2, COL27A1, ITSN1, GS1-309P15.4, FOXH1, YJU2B, NFIC, RP1-296G17.3, RP11-542C16.2, TNRC18, PIAS4, ZNF556, RP11-1016B18.1, MYO18A,
PRKD2, CCDC74BP1, ZNF554, FAM110A, ZNF428, ITSN2, ZNF90, PRXL2A, CCDC9, DGAT1, PHKG1, RPL21P122, CTC-260F20.3, AC004953.1, ZNF788P, ACIN1, RSPH9, AC091492.2, RAPGEF3, NEK5, TRAPPC12, CYTH1, C17orf67, RP11-480O10.2, ASPSCR1,
PPP2R3B, BAZ2A, RPL13AP6, SNRNP70, ST13P15, IFT54, TRIM56, CTU1, DDX55, FAM221B, BCAS4, MAN2C1, AC111200.2, UPF3AP3, RGS12, HMGN1P38, ABCC9, ZSCAN18, MAP4K1, TBCAP3, TTF1, CALCOCO1, NR1I3, NEIL1, NRDE2,
SLC49A3, TRIM41, CCL15, SIX3, METTL22, NUPR1, HMGB1P1, DEGS2, KCTD19, DNAH1, STAG3L3, ATF6B, NPM1P4, CTC-484M2.1, NKAP, NARF, AL354828.1, VMAC, SMYD4, ZNF236, RPSAP75, INMT, FHIP2B, YWHAEP1, KNOP1

Transcription factor: SAFB2 (scaffold attachment factor B2)
